# positive regulation of heterotypic cell-cell adhesion

Organism: Mus musculus
Source: Gene Ontology annotations
Aspect: biological process
Evidence codes: IBA biological aspect of ancestor; IDA direct assay; IEA electronic annotation; ISO sequence orthology

Any process that activates or increases the frequency, rate, or extent of heterotypic cell-cell adhesion.

Genes annotated directly (2):
- Fga (fibrinogen alpha chain): involved in, IBA; ISO
- Tnf (tumor necrosis factor): involved in, IDA PMID:26808574; IEA; ISO

Genes annotated directly: involved in, IEA; ISO (6):
Ager, Skap1, Il1b, Bmp7, Lck, Fgb

Genes annotated directly: involved in, ISO (4):
Alox15, Cd44, Fgg, Gcnt2

Identifier: GO:0034116
Parent terms: is a positive regulation of cell-cell adhesion; is a regulation of heterotypic cell-cell adhesion
Regulates: positively regulates heterotypic cell-cell adhesion
